Soot
Homo sapiens, Harmonizome dataset CTD Gene-Chemical Interactions

Link: http://ctdbase.org/detail.go?type=chem&acc=D053260
Set type: chemical
Association: gene-chemical associations by manual literature curation
Measurement: association by literature curation

Genes (103):
SDHA, PCNA, CHI3L1, NDUFV1, DICER1, GSTM1, HNRNPH3, PTGS2, OGG1, UGDH, TAF15, GCLC, ACTB, HNRNPK, NAV1, CAPG, ITGA6, PCNP, ANXA3, IDH3A, ICAM1, KRT7, KRT9, CYP21A2, MAPK9,
VCP, DGCR8, ACTL6A, RDX, RACK1, GPX1, CCL22, TPM4, IL1B, EIF2S2, MAPK1, LMNA, VBP1, FLNC, GCLM, PSMC3, MVP, PHB1, DPYSL3, S100A9, CASP7, PPARG, HNRNPC, CCL17, CYP1A1,
FAH, RPS6, PANX1, PSMC5, MAPK3, MYDGF, LASP1, CIAPIN1, SPP1, KRT18, GLOD4, MAPK8, CSF2, ENO1, PGR, SRPK1, G6PD, HSPA4, IL6, UQCRFS1, NFKBIA, GSTT1, CXCL2, KRT10, FN1,
VCAM1, PLEC, TNF, EIF4H, GSTP1, KHSRP, GSR, UBE2N, U2AF2, GJA1, MMP1, EEF2, CNN2, H2AX, NSFL1C, EIF5A, IL1A, PHGDH, LPP, CRK, CXCL8, GMPS, LGALS1, VIM, PFN2,
ACO1, CORO1C, ALDH9A1
